Encephalomyocarditis virus: curated Gene Ontology annotations
Source: UniProt-GOA
Evidence codes: EXP inferred from experiment; IDA direct assay; IPI physical interaction; ISS sequence or structural similarity

host cell cytoplasmic vesicle membrane (cellular component, GO:0044162)
- P03304 (Genome polyprotein): located in, EXP PMID:21460631

symbiont-mediated activation of host autophagy (biological process, GO:0039520)
- P03304: involved in, IDA PMID:31849860; involved in, ISS
- Q1KNJ5 (Genome polyprotein): involved in, IDA PMID:21460631

symbiont-mediated suppression of host cytoplasmic pattern recognition receptor signaling pathway via inhibition of MDA-5 activity (biological process, GO:0039554)
- P03304: involved in, IDA PMID:30312637

symbiont-mediated suppression of host innate immune response (biological process, GO:0052170)
- P03304: involved in, IDA PMID:28487378

symbiont-mediated suppression of host mRNA export from nucleus (biological process, GO:0039522)
- P03304: involved in, ISS

RNA-directed RNA polymerase activity (molecular function, GO:0003968)
- P03304: enables, IDA PMID:1851868

protein binding (molecular function, GO:0005515)
- P03304: enables, IPI with UniProtKB:Q9NV64 PMID:31849860; enables, IPI with UniProtKB:P29590-5 (occurs in PML body) PMID:21994459
